PMC3898078-1471-2164-15-40-S1.pdf-66-POU1F1 POU1F1
Homo sapiens, Enrichr library Rummagene transcription factors

Study: PMC3898078
Set type: gene sets mined from supplementary tables of open-access papers
Resource: https://rummagene.com/

Genes (11):
- PPIE (peptidylprolyl isomerase E)
- PRELP (proline and arginine rich end leucine rich repeat protein)
- PRSS22 (serine protease 22)
- PPFIBP1 (PPFIB scaffold protein 1)
- PRKAG2 (protein kinase AMP-activated non-catalytic subunit gamma 2)
- SLC66A3 (solute carrier family 66 member 3)
- PRSS23 (serine protease 23)
- PRICKLE1 (prickle planar cell polarity protein 1)
- PPP3CC (protein phosphatase 3 catalytic subunit gamma)
- PRCC (proline rich mitotic checkpoint control factor)
- PRC1 (protein regulator of cytokinesis 1)
